H3K4me3_Adult Kidney (part 2 of 2)
Homo sapiens, Harmonizome dataset Roadmap Epigenomics Histone Modification Site Profiles

Set type: histone modification site profile
Association: gene-histone modification site profile associations by modification of histone near gene in cell or tissue
Measurement: histone DNA-binding by ChIP-seq

Genes, continued:
MPND, MPP3, MPST, MPV17, MPV17L2, MPZL2, MRAP2, MRE11, MRM2, MRNIP, MROH8, MRPL1, MRPL11, MRPL12, MRPL13, MRPL15, MRPL18, MRPL20, MRPL3, MRPL30, MRPL32, MRPL36, MRPL38, MRPL39, MRPL4,
MRPL41, MRPL45, MRPL46, MRPL49, MRPL55, MRPL58, MRPL9, MRPS11, MRPS12, MRPS14, MRPS15, MRPS16, MRPS17, MRPS21, MRPS24, MRPS27, MRPS31, MRPS35, MRPS7, MRTFA, MRTFB, MRTO4, MSH2, MSH3, MSI1,
MSL3B, MSMO1, MSRB3, MST1, MST1R, MSTO1, MSTO2P, MSX2, MT1A, MT1DP, MT2A, MT3, MTA1, MTA3, MTARC1, MTBP, MTERF1, MTERF2, MTF1, MTFR1L, MTFR2, MTG2, MTHFD2L, MTIF2, MTMR1,
MTMR2, MTMR7, MTMR8, MTMR9, MTNAP1, MTNR1A, MTOR, MTRF1, MTRFR, MTTP, MTX1, MTX3, MUTYH, MVB12A, MVB12B, MVD, MVK, MX1, MX2, MXD1, MXD3, MYBL1, MYCBP, MYCBPAP, MYCNOS,
MYEF2, MYH7B, MYL6B, MYL9, MYLK-AS1, MYO1D, MYO5A, MYO9B, MYOM2, MYOM3, MYRF, MYRIP, MYZAP, MZT1, MZT2A, MZT2B, N4BP2, N4BP2L1, NAA25, NAA50, NAA60, NAB1, NACAD, NACC1, NAE1,
NAGPA, NAIF1, NALCN, NALF1, NALF2, NANS, NAP1L1, NAP1L3, NAP1L6P, NAPRT, NAPSA, NAT14, NAT8B, NATD1, NAXE, NBPF1, NBPF3, NBR2, NCAM2, NCAPD2, NCAPG2, NCAPH, NCAPH2, NCBP2, NCBP3,
NCK1, NCLN, NCOA7, NCOR1, NCS1, NCSTN, NDE1, NDP, NDRG3, NDST4, NDUFA12, NDUFA13, NDUFA2, NDUFA3, NDUFA6, NDUFA7, NDUFAF1, NDUFAF2, NDUFAF3, NDUFAF6, NDUFAF7, NDUFAF8, NDUFB9, NDUFS1, NDUFS3,
NDUFS4, NDUFS5, NDUFS7, NDUFV1, NDUFV3, NECAB1, NECAP1, NECAP2, NEDD1, NEDD9, NEFH, NEFL, NEIL2, NEIL3, NEK10, NEK2, NEK3, NEK4, NEK9, NELFB, NEMP1, NEMP2, NEU1, NEU3, NEURL1,
NEURL2, NEURL4, NFATC1, NFATC3, NFATC4, NFE2, NFKBIB, NFKBID, NFKBIZ, NFS1, NFYC, NGDN, NGLY1, NHEJ1, NHERF4, NHLRC1, NHLRC3, NHLRC4, NHP2, NIBAN2, NICN1, NICOL1, NID1, NID2, NIN,
NINJ2, NIPAL2, NIPSNAP1, NIT1, NIT2, NKAIN2, NKAIN3, NKAPD1, NKAPL, NKIRAS1, NKRF, NKX2-1, NKX3-1, NKX6-1, NLE1, NLN, NLRC3, NLRP14, NLRP3, NMB, NME1, NME1-NME2, NME4, NME5, NME6,
NME7, NME9, NMNAT1, NMU, NMUR1, NNT, NOC2L, NOC3L, NOC4L, NOD1, NOG, NOL10, NOL11, NOL12, NOL4, NOL4L, NOL7, NOL8, NOLC1, NOP14, NOP14-AS1, NOP16, NOP2, NOP9, NOSIP,
NOXA1, NPBWR1, NPFFR2, NPHP3, NPHP3-ACAD11, NPHP3-AS1, NPHP4, NPM2, NPNT, NPPC, NPR2, NPRL3, NPY2R, NPY5R, NQO1, NR1H3, NR2C2AP, NR2F1, NR4A3, NRAD1, NRBP2, NRF1, NRG1, NRG3, NRG4,
NRIP3, NRK, NRM, NRP1, NRXN1, NSA2, NSDHL, NSL1, NSMCE1, NSMCE4A, NSUN2, NSUN5, NSUN5P2, NT5C, NT5C1A, NT5C3B, NTAN1, NTAQ1, NTHL1, NTM, NTN1, NUB1, NUBP2, NUBPL, NUCB2,
NUDCD1, NUDCD2, NUDT1, NUDT11, NUDT14, NUDT15, NUDT16L1, NUDT17, NUDT18, NUDT2, NUDT22, NUDT3, NUDT6, NUDT7, NUDT8, NUDT9, NUF2, NUFIP1, NUMA1, NUP107, NUP133, NUP160, NUP188, NUP205, NUP210,
NUP210L, NUP214, NUP42, NUP58, NUP85, NUP88, NUP93, NUSAP1, NVL, NXF1, NXN, NXPE3, NXPH2, NXPH4, NXT1, OAS1, OAS3, OASL, OAZ3, OBI1, OCIAD1, ODAD2, ODAD4, ODC1, ODF2,
ODF2L, ODR4, OGFOD3, OLA1, OLFML2A, OLFML2B, OPHN1, OPLAH, OR9Q1, ORAI1, ORC1, ORC2, ORC5, ORMDL1, ORMDL2, OSBP2, OSBPL1A, OSBPL3, OSBPL6, OSBPL7, OSER1, OSGEPL1, OSTC, OSTM1, OTX1,
OVCA2, OVOL2, OXA1L, OXCT1, OXGR1, OXLD1, OXNAD1, OXR1, OXSM, P2RX5, P2RX5-TAX1BP3, P2RX6, P2RX7, P2RY2, P3H1, P3H2, P3H4, P4HA3, P4HB, PAAF1, PACRG, PACRGL, PACS2, PAF1, PAFAH1B3,
PAFAH2, PAICS, PAK1IP1, PAK2, PAK5, PAK6-AS1, PALB2, PALM, PALM2AKAP2, PAM, PAM16, PAMR1, PAN2, PANX1, PANX2, PAPSS1, PAPSS2, PAQR3, PAQR4, PAQR9, PARD3B, PARD6A, PARG, PARP15, PARP2,
PARP3, PARP4, PARP9, PARPBP, PARS2, PARVA, PASK, PATL1, PAXIP1, PAXX, PBK, PBLD, PBRM1, PC, PCBD2, PCBP1, PCBP1-AS1, PCBP4, PCCB, PCDH15, PCDH19, PCDHA10, PCDHA6, PCDHA7, PCDHAC1,
PCDHAC2, PCDHB11, PCDHB14, PCDHB4, PCDHB6, PCDHB7, PCDHB9, PCDHGA2, PCDHGA4, PCDHGC4, PCED1A, PCED1B, PCID2, PCIF1, PCLAF, PCNP, PCNT, PCNX2, PCOLCE2, PCOTH, PCP4L1, PCSK1, PCSK7, PCYOX1L, PCYT1A,
PDAP1, PDCD10, PDCD11, PDCD1LG2, PDCD2, PDCD2L, PDCD4, PDCL3, PDE10A, PDE1A, PDE1B, PDE4A, PDE6D, PDE7A, PDE8B, PDGFA, PDHA1, PDHB, PDIK1L, PDK1, PDLIM2, PDP1, PDSS2, PDX1, PDXDC2P-NPIPB14P,
PDZD11, PDZD7, PEAK3, PEAR1, PECR, PEF1, PEG10, PEMT, PEX11A, PEX11G, PEX13, PEX26, PEX3, PEX39, PEX5, PEX5L, PF4V1, PFDN2, PFKFB2, PFKFB3, PFKM, PFN1, PFN4, PGAP1, PGAP3,
PGAP4, PGAP6, PGBD2, PGBD4, PGGHG, PGGT1B, PGLS, PGM1, PGM2L1, PGM3, PGM5, PGPEP1, PGS1, PHB1, PHB2, PHETA2, PHF1, PHF10, PHF19, PHF2, PHF24, PHF7, PHKA1, PHLDA1, PHLDA2,
PHOSPHO1, PHOSPHO2, PHOSPHO2-KLHL23, PHPT1, PHTF1, PHTF2, PI4KA, PIAS3, PICK1, PIEZO1, PIEZO2, PIGA, PIGB, PIGF, PIGK, PIGM, PIGP, PIGU, PIGX, PIGY, PIGZ, PIH1D2, PIK3CG, PIK3R2, PILRB,
PIMREG, PIN4, PINX1, PIP5K1B, PIP5KL1, PITHD1, PITPNB, PITPNC1, PITPNM3, PITRM1, PITX3, PKD1, PKD2L2, PKHD1L1, PKMYT1, PKN3, PKP1, PLA1A, PLA2G4C, PLA2G7, PLA2R1, PLAAT1, PLAAT5, PLAG1, PLAGL1,
PLBD1, PLBD2, PLCB1, PLCB4, PLCD4, PLCXD1, PLD1, PLD3, PLEK2, PLEKHA8, PLEKHH1, PLEKHH2, PLEKHM1P1, PLEKHM3, PLGRKT, PLIN3, PLIN5, PLK1, PLK4, PLPP4, PLPPR1, PLPPR5, PLXNA3, PLXNA4, PMAIP1,
PMF1, PMF1-BGLAP, PMPCB, PMS1, PMS2, PMS2P1, PMS2P5, PMVK, PNKP, PNMA2, PNMA8A, PNMA8B, PNO1, PNPT1, PNRC2, POC1A, POC5, POFUT2, POLA1, POLA2, POLD2, POLD3, POLD4, POLDIP2, POLE3,
POLE4, POLL, POLM, POLQ, POLR1A, POLR1C, POLR1D, POLR1E, POLR1F, POLR1H, POLR2B, POLR2F, POLR2I, POLR2J3, POLR2J4, POLR2K, POLR3D, POLR3E, POLR3F, POLR3G, POLR3K, POLRMT, POM121L2, POMC, POMGNT2,
POMK, POMP, POMT1, POMT2, POMZP3, PON2, POP4, POP7, POPDC1, PORCN, POU2F2, PPAT, PPCDC, PPFIA2, PPFIA3, PPFIBP2, PPHLN1, PPIB, PPIC, PPID, PPIEL, PPIH, PPIL1, PPIL6, PPM1G,
PPM1J, PPM1M, PPME1, PPOX, PPP1CA, PPP1R37, PPP1R3D, PPP1R3G, PPP1R42, PPP1R7, PPP2R3B, PPP2R5E, PPP4R1, PPP4R1L, PPP4R4, PPP6R2, PPT1, PPWD1, PRC1, PRDM10, PRDM10-DT, PRDM14, PRDM15, PRDM16, PRDM2,
PRDM6, PRDM9, PRDX3, PRDX4, PRDX5, PRDX6, PRELID1, PRELID2, PRELID3A, PREP, PREX2, PRH1-PRR4, PRICKLE4, PRIM2, PRKAA1, PRKAB2, PRKACA, PRKACB, PRKCQ, PRKCSH, PRKCZ, PRKD1, PRKDC, PRKG1, PRKN,
PRKRA, PRKRIP1, PRMT2IP, PRMT5, PRMT7, PRMT9, PROCR, PRORSD1P, PROSER1, PROSER3, PROX1, PROZ, PRPF3, PRPF31, PRPF38A, PRPF40A, PRR11, PRR14, PRR18, PRR29, PRR5, PRR5-ARHGAP8, PRR7, PRRG1, PRRG4,
PRRT2, PRRT3, PRRT4, PRSS12, PRSS35, PRTFDC1, PRXL2C, PSEN1, PSMA2, PSMA3-AS1, PSMA5, PSMA7, PSMB1, PSMB10, PSMB7, PSMC3, PSMC3IP, PSMC4, PSMC5, PSMD10, PSMD13, PSMD3, PSMD4, PSMD5, PSMD7,
PSMD9, PSME2, PSMG1, PSPH, PSRC1, PSTK, PSTPIP2, PTAFR, PTCD1, PTCD2, PTCD3, PTCH1, PTCH2, PTCHD4, PTDSS1, PTDSS2, PTGES, PTGR1, PTGS1, PTGS2, PTH2R, PTK2, PTMA, PTMS, PTOV1,
PTPA, PTPDC1, PTPMT1, PTPN18, PTPN23, PTPRD, PTPRS, PTRH1, PTRH2, PTRHD1, PUDP, PUM3, PURG, PUS1, PUS3, PUS7, PUS7L, PVT1, PWP1, PWWP2B, PXMP2, PXMP4, PXYLP1, PYCARD, PYCR1,
PYCR2, PYGL, PYGO2, PYROXD1, PYROXD2, QARS, QPCT, QPCTL, QRFPR, QRSL1, QSER1, QTGAL, QTMAN, QTRT2, R3HDM1, R3HDM4, RAB15, RAB20, RAB23, RAB24, RAB26, RAB27A, RAB27B, RAB28, RAB2B,
RAB30, RAB31, RAB33A, RAB35, RAB39A, RAB3A, RAB3B, RAB3C, RAB4A, RAB4B, RAB4B-EGLN2, RAB6B, RAB8A, RABEP2, RABEPK, RABGEF1, RABGGTA, RABIF, RABL2A, RABL2B, RABL3, RAC3, RACGAP1, RAD1, RAD17,
RAD18, RAD21L1, RAD51, RAD51AP1, RAD51AP2, RAD51C, RAD51D, RAD52, RAD54B, RAD54L, RAD9A, RAET1E, RAET1G, RAET1K, RAI14, RALGDS, RAMAC, RAMP1, RANBP1, RANBP10, RANGAP1, RANGRF, RAP1GAP, RAP1GDS1, RAPGEF5,
RAPGEF6, RARA, RARRES1, RARRES2, RASA1, RASD2, RASEF, RASGRF1, RASGRP2, RASL10B, RASL12, RASSF7, RAVER1, RAVER2, RB1CC1, RBAK, RBAK-RBAKDN, RBBP4, RBBP7, RBFOX2, RBKS, RBM19, RBM24, RBM26, RBM34,
RBM42, RBM7, RBM8A, RBMX2, RBP7, RBSN, RCBTB1, RCE1, RCN3, RCOR1, RCOR2, RCOR3, RDH10, RDH13, RDH14, RECQL, RECQL5, REEP2, REEP4, REEP6, RELA, RELB, RELL1, RELN, REM1,
RETSAT, REX1BD, REXO4, RFC1, RFC3, RFC4, RFNG, RFPL3, RFT1, RFWD3, RFX3, RFX4, RFX5, RFX6, RFX7, RFX8, RFXANK, RGMA, RGS10, RGS19, RGS22, RGS5, RGS7, RGS7BP, RGS9BP,
RHBDD1, RHBDD2, RHBDF1, RHBDL1, RHBDL2, RHBDL3, RHBG, RHEBL1, RHOD, RHOT1, RHPN1, RHPN1-AS1, RIBC2, RIC3, RIIAD1, RIMKLA, RIMOC1, RIMS3, RIN3, RING1, RIOK1, RIOK2, RIPK2, RIPK3, RIPOR2,
RIPPLY2, RITA1, RMI2, RMND5A, RMND5B, RMP64, RNASE4, RNASE7, RNASEH1, RNASET2, RND1, RND2, RNF103-CHMP3, RNF135, RNF139, RNF141, RNF157, RNF167, RNF169, RNF180, RNF187, RNF207, RNF217-AS1, RNF24, RNF25,
RNF32, RNF32-DT, RNF34, RNF40, RNF6, RNFT1, RNGTT, RNLS, RNMT, RNPS1, RNU11, RNU4ATAC, RNU6ATAC, RO60, ROBO4, ROCK1P1, ROM1, ROMO1, ROPN1L, ROR1, RPA1, RPA2, RPAIN, RPAP1, RPAP3,
RPF2, RPGR, RPGRIP1L, RPIA, RPL12, RPL23AP32, RPL23AP53, RPL23AP7, RPL23AP82, RPL24, RPL26, RPL26L1, RPL28, RPL32P3, RPL34, RPL35, RPL35A, RPL36A, RPL36A-HNRNPH2, RPL39, RPL39L, RPL7A, RPL7L1, RPL8, RPN2,
RPP25, RPP30, RPP40, RPPH1, RPRML, RPS12, RPS19BP1, RPS21, RPS23, RPS25, RPS26, RPS28, RPS2P32, RPS4Y1, RPS5, RPS6KA2, RPS6KA3, RPS6KA5, RPS6KB1, RPS6KC1, RPS8, RPUSD1, RRAGC, RRM1, RRN3,
RRN3P3, RRP1, RRP12, RRP15, RRP7A, RRP7BP, RRP8, RRP9, RSAD1, RSBN1L, RSF1, RSL1D1, RSPH1, RSPH14, RSPH3, RSPH4A, RSPRY1, RSRC1, RSU1, RTCA, RTCB, RTF1, RTKN2, RTL10, RTL4,
RTL5, RTL6, RTN1, RTN4IP1, RTN4RL1, RTRAF, RTTN, RUBCNL, RUNDC3A, RUNDC3B, RUNX2, RUSC2, RUSF1, RUVBL1, RWDD4, RXFP3, RXRG, RXYLT1, RYR2, RYR3, S100A13, S100A2, S100PBP, SACS, SAFB,
SAMD1, SAMD4A, SAMD8, SAMD9, SAMM50, SANBR, SAP30, SAP30BP, SAR1A, SARM1, SARS2, SART1, SART3, SAV1, SAXO6, SAYSD1, SBDSP1, SBSPON, SCAMP1, SCAMP3, SCAND3, SCARNA16, SCD, SCFD2, SCLY,
SCMH1, SCML1, SCML2, SCN2B, SCN3B, SCN4B, SCN5A, SCN8A, SCN9A, SCNM1, SCO1, SCP2, SCPEP1, SCRIB, SCYL1, SCYL3, SDC3, SDCCAG8, SDF2, SDF2L1, SDF4, SDHAF1, SDHAF2, SDHAF4, SDHAP1,
SDHAP2, SDHAP3, SDK1, SDR39U1, SDSL, SEC11C, SEC14L5, SEC16B, SEC23A, SEC24A, SEC24C, SEC31A, SEC61A2, SEC61B, SEC61G, SECTM1, SEH1L, SELENOF, SELENOI, SELENOM, SELENON, SELL, SEMA3A, SEMA3E, SEMA4F,
SEMA5B, SEMA6B, SEMA6C, SEMA7A, SENP1, SENP2, SENP7, SEPHS1, SEPHS2, SEPSECS, SEPTIN11, SEPTIN5, SEPTIN7P2, SEPTIN7P9, SEPTIN8, SEPTIN9, SERF2, SERGEF, SERHL2, SERINC4, SERP2, SERPINA6, SERPINB8, SERPINE1, SERTAD3,
SETD6, SETDB1, SF3B2, SF3B3, SF3B5, SF3B6, SFR1, SFSWAP, SFXN3, SFXN4, SGF29, SGK1, SGMS1, SGO2, SGSH, SGSM3, SGTA, SGTB, SH2D5, SH3BGR, SH3BGRL2, SH3BP1, SH3GL3, SH3KBP1, SH3PXD2B,
SH3RF2, SH3RF3, SHARPIN, SHC3, SHC4, SHCBP1, SHISA2, SHISA4, SHISA5, SHISA9, SHISAL2A, SHOC2, SHPK, SHROOM4, SHTN1, SIDT2, SIPA1L3, SIRAL1, SIRT2, SIRT5, SIRT6, SIX2, SKA1, SKA2, SKA3,
SKIC3, SKIC8, SKP2, SLAIN1, SLC10A3, SLC10A7, SLC11A2, SLC12A2, SLC12A8, SLC12A9, SLC15A3, SLC16A1, SLC16A6, SLC17A4, SLC17A5, SLC18B1, SLC19A3, SLC1A2, SLC22A16, SLC22A17, SLC22A4, SLC22A9, SLC24A3, SLC25A1, SLC25A11,
SLC25A12, SLC25A14, SLC25A15, SLC25A16, SLC25A18, SLC25A19, SLC25A21, SLC25A24, SLC25A28, SLC25A29, SLC25A33, SLC25A40, SLC25A46, SLC25A53, SLC25A6, SLC26A11, SLC26A2, SLC26A5, SLC27A1, SLC27A4, SLC29A1, SLC29A2, SLC29A3, SLC2A10, SLC2A4,
SLC2A6, SLC2A8, SLC2A9, SLC30A6, SLC30A7, SLC31A1, SLC34A2, SLC35A1, SLC35A2, SLC35A3, SLC35A5, SLC35B1, SLC35B4, SLC35D4, SLC35E1, SLC35E2B, SLC35E4, SLC35F1, SLC35F3, SLC35F5, SLC35F6, SLC35G1, SLC35G2, SLC35H1, SLC36A4,
SLC37A2, SLC38A10, SLC38A12, SLC38A3, SLC38A6, SLC38A9, SLC39A1, SLC39A11, SLC39A3, SLC39A4, SLC39A6, SLC44A1, SLC45A4, SLC46A2, SLC46A3, SLC47A2, SLC49A3, SLC4A11, SLC4A1AP, SLC4A3, SLC4A4, SLC4A8, SLC50A1, SLC52A2, SLC5A6,
SLC5A8, SLC5A9, SLC66A1LP, SLC66A3, SLC67A2, SLC68A1, SLC6A1, SLC6A17, SLC6A20, SLC71A2, SLC71A3P, SLC7A11, SLC7A6OS, SLC8A1, SLC9A3-OT1, SLC9A6, SLC9A7P1, SLC9A9, SLC9B1, SLC9C2, SLC9D1, SLEAR, SLF2, SLFN11, SLFN12,
SLFN12L, SLFN13, SLIRP, SLU7, SLX4, SLX9, SMAGP, SMARCAL1, SMARCC2, SMARCD1, SMARCD3, SMARCE1, SMC1A, SMC1B, SMC4, SMC5, SMC6, SMCO3, SMCO4, SMG1, SMG5, SMG7, SMG7-AS1, SMIM10, SMIM10L2B,
SMIM11, SMIM15, SMIM19, SMIM20, SMIM24, SMIM26, SMIM29, SMIM43, SMIM7, SMIM8, SMO, SMOC2, SMOX, SMPD1, SMPD2, SMPD3, SMPDL3B, SMYD2, SMYD3, SMYD4, SMYD5, SNAI3, SNAP23, SNAP25, SNAP29,
SNAP91, SNAPC2, SNAPC5, SNAPIN, SNCAIP, SNCB, SND1, SNED1, SNF8, SNHG10, SNHG12, SNHG15, SNHG4, SNHG8, SNHG9, SNORA14B, SNORA24, SNORA31, SNORA37, SNORA50C, SNORA57, SNORA67, SNORA71D, SNORA7A, SNORA81,
SNORD101, SNORD1C, SNORD28, SNORD45A, SNORD46, SNORD50A, SNORD52, SNORD54, SNORD55, SNORD58A, SNORD58B, SNORD60, SNORD68, SNORD74, SNPH, SNRNP200, SNRNP25, SNRNP48, SNRPA, SNRPC, SNRPD1, SNRPD2, SNRPE, SNUPN, SNX1,
SNX15, SNX17, SNX21, SNX24, SNX25, SNX31, SNX32, SNX6, SNX8, SOCS1, SOD2, SOD3, SON, SORBS3, SORCS1, SORL1, SOWAHA, SOWAHD, SOX18, SOX30, SP2, SP5, SPACA9, SPAG17, SPAG5-AS1,
SPAG7, SPARCL1, SPAST, SPATA2, SPATA20, SPATA2L, SPATA32, SPATA33, SPATA4, SPATA7, SPATC1L, SPC24, SPC25, SPCS1, SPDL1, SPDYA, SPEF2, SPEN, SPEN-AS1, SPHK1, SPHK2, SPICE1, SPIDR, SPIN2B, SPIN3,
SPIRE1, SPIRE2, SPMIP4, SPNS2, SPOUT1, SPPL2A, SPRING1, SPRY3, SPRYD3, SPSB2, SPSB3, SPSB4, SPTBN5, SPTLC1, SPTLC2, SPTSSB, SPTY2D1, SQSTM1, SRBD1, SRCAP, SRD5A1, SRD5A3, SREBF2, SREK1IP1, SRFBP1,
SRGAP1, SRGAP3, SRM, SRP14, SRP54, SRP72, SRPK2, SRPRA, SRPX, SRSF9, SRXN1, SRY, SS18L1, SSBP1, SSH3, SSNA1, SSR1, SSR2, SSR4, SSRP1, SSU72, SSX2IP, ST20, ST20-MTHFS, ST3GAL3,
ST3GAL5, ST6GALNAC2, ST8SIA1, ST8SIA5, ST8SIA6, STAG3, STAG3L2, STAG3L4, STAM2, STAMBP, STAR, STARD10, STARD3, STARD5, STAT4, STAT5B, STAU2, STEAP1, STEAP2, STEAP3, STIL, STIP1, STK11IP, STK26, STK32A,
STK32C, STK33, STK36, STMP1, STON1, STON1-GTF2A1L, STPG1, STPG2, STRA6, STRADA, STRADB, STRAP, STRIP2, STRN, STRN4, STT3A, STX12, STX1A, STX2, STX4, STX8, STXBP4, STXBP5L, STYK1, STYX,
STYXL1, SUB1, SUCLA2, SUCLG2, SUGP1, SUGP2, SUGT1P1, SUGT1P3, SULT1A2, SULT1C2, SUMF1, SUMF2, SUMO1, SUMO3, SUOX, SUPT20H, SUPT3H, SUPT4H1, SUPT6H, SUPT7L, SUPV3L1, SURF1, SUSD4, SUV39H1, SUV39H2,
SUZ12P1, SV2A, SV2B, SVBP, SVIL, SVIP, SWAP70, SWI5, SWT1, SYCE2, SYCP2L, SYMPK, SYN2, SYNC, SYNE4, SYNGR1, SYNGR2, SYNJ1, SYNJ2, SYP, SYPL2, SYT15, SYT17, SYT2, SYT7,
SYTL3, SYVN1, SZRD1, TAB2, TACR3, TADA3, TAF10, TAF13, TAF3, TAF5, TAF5L, TAF6L, TAF9, TAF9B, TAFA4, TALDO1, TAMM41, TANGO6, TAPBPL, TASOR2, TASP1, TATDN1, TATDN3, TAX1BP3, TBC1D1,
TBC1D17, TBC1D19, TBC1D2, TBC1D22A, TBC1D23, TBC1D31, TBC1D32, TBC1D7, TBC1D8B, TBC1D9B, TBCB, TBCC, TBCD, TBCE, TBCK, TBK1, TBKBP1, TBL1Y, TBX18, TBX20, TBX6, TC2N, TCEAL2, TCEAL3, TCEAL4,
TCEANC, TCEANC2, TCF12, TCF15, TCF24, TCF25, TCF3, TCFL5, TCTN1, TCTN2, TDP1, TDRKH, TEAD2, TEAD4, TEC, TECPR1, TECPR2, TEDC2, TEF, TEFM, TEKT1, TEKT2, TEKT3, TEKT4, TEKT4P2,
TENT4A, TENT5D, TEP1, TEPSIN, TERF2, TESK1, TEX22, TEX55, TFAM, TFAP2C, TFAP2E, TFAP4, TFB1M, TFB2M, TFDP1, TFIP11, TFPI2, TGFB1I1, TGFBI, TGIF1, TGIF2-RAB5IF, THADA, THAP1, THAP10, THAP12,
THAP2, THAP3, THAP7, THAP7-AS1, THAP8, THEM4, THG1L, THNSL1, THOC1, THOC3, THOC5, THPO, THSD1P1, THUMPD2, THUMPD3, TIAM1, TICAM2, TICRR, TIGD4, TIGD5, TIGD6, TIMCC, TIMELESS, TIMM10, TIMM13,
TIMM17B, TIMM21, TIMM23, TIMM29, TIPIN, TIPRL, TIRAP, TK1, TKFC, TLCD1, TLCD3A, TLCD4-RWDD3, TLE2, TLE6, TLK2, TLR3, TLR5, TLR6, TM2D1, TM2D2, TM2D3, TM4SF5, TM6SF2, TM9SF1, TM9SF2,
TMA16, TMC4, TMC7, TMCO1, TMCO4, TMED1, TMED2, TMED3, TMEFF1, TMEM100, TMEM108, TMEM117, TMEM120A, TMEM120B, TMEM121B, TMEM127, TMEM128, TMEM131, TMEM132E, TMEM135, TMEM141, TMEM143, TMEM144, TMEM147, TMEM14B,
TMEM14C, TMEM160, TMEM161A, TMEM161B, TMEM163, TMEM167A, TMEM167B, TMEM168, TMEM169, TMEM170B, TMEM171, TMEM174, TMEM176A, TMEM177, TMEM181, TMEM183A, TMEM183BP, TMEM196, TMEM200B, TMEM201, TMEM203, TMEM209, TMEM213, TMEM222, TMEM229B,
TMEM230, TMEM232, TMEM234, TMEM237, TMEM243, TMEM250, TMEM253, TMEM255B, TMEM256, TMEM256-PLSCR3, TMEM258, TMEM266, TMEM267, TMEM272, TMEM37, TMEM39B, TMEM42, TMEM44, TMEM45A, TMEM50A, TMEM50B, TMEM52, TMEM54, TMEM59, TMEM60,
TMEM61, TMEM63C, TMEM67, TMEM68, TMEM71, TMEM74, TMEM79, TMEM80, TMEM87A, TMEM87B, TMEM94, TMEM97, TMLHE, TMOD2, TMPPE, TMPRSS12, TMPRSS7, TMSB15A, TMSB15B, TMSB4X, TMTC4, TMUB2, TMX2, TMX2-CTNND1, TNFAIP8,
TNFRSF10A-DT, TNFRSF11A, TNFRSF14, TNFSF13B, TNFSF9, TNK2, TNKS2, TNPO1, TOB2P1, TOM1L2, TOMM20L, TOMM22, TOMM40, TOMM5, TONSL, TOP1MT, TOP2A, TOP2B, TOP3B, TOP6BL, TOPBP1, TOPORS, TOR1A, TOR2A, TOR4A,
TOX4, TP53, TP53BP1, TP53BP2, TP53RK, TP53TG1, TP63, TPD52L2, TPGS1, TPGS2, TPM2, TPPP3, TPR, TPRKB, TPRN, TPTE2P1, TPX2, TRABD, TRAF2, TRAF3, TRAF3IP2-AS1, TRAF6, TRAF7, TRAIP, TRAK1,
TRAK2, TRAM1L1, TRAP1, TRAPPC1, TRAPPC13, TRAPPC2B, TRAPPC2L, TRAPPC4, TRAPPC5, TRAPPC8, TREH, TRIAP1, TRIM14, TRIM2, TRIM21, TRIM23, TRIM24, TRIM36, TRIM37, TRIM55, TRIM56, TRIM59, TRIM61, TRIM68, TRIP6,
TRIQK, TRMO, TRMT10A, TRMT10B, TRMT10C, TRMT1L, TRMT2B, TRMT5, TRMT6, TRMT61A, TRNAU1AP, TROAP, TRPA1, TRPC1, TRPC3, TRPC4AP, TRPC5, TRPT1, TSACC, TSC2, TSC22D3, TSEN34, TSG101, TSGA10, TSHR,
TSLIG3C, TSN, TSNARE1, TSNAX, TSNAX-DISC1, TSPAN11, TSPAN15, TSPAN17, TSPAN19, TSPAN2, TSPAN8, TSPAN9, TSPYL3, TSR3, TSSK6, TST, TTBK2, TTC13, TTC14, TTC16, TTC21A, TTC21B, TTC23L, TTC27, TTC28,
TTC28-AS1, TTC29, TTC3, TTC39A, TTC4, TTC8, TTF1, TTK, TTLL1, TTLL12, TTLL13, TTLL3, TTLL4, TTLL6, TTLL9, TTPA, TTPAL, TTYH2, TUBA1A, TUBA1B, TUBA8, TUBB2B, TUBB4A, TUBD1, TUBG1,
TUBGCP3, TUBGCP4, TUFM, TULP3, TUT1, TVP23B, TVP23C, TVP23C-CDRT4, TWF1, TWF2, TWIST2, TWSG1, TXLNB, TXLNG, TXLNGY, TXN2, TXNDC16, TXNDC17, TXNDC5, TXNDC9, TXNRD1, TYK2, TYMS, TYW5, U2AF1,
U2SURP, UACA, UBA6, UBAC2-AS1, UBAP1, UBASH3B, UBE2C, UBE2D3, UBE2D4, UBE2G2, UBE2M, UBE2Q2, UBE2Q2P1, UBE2S, UBE2V2, UBE2W, UBE3B, UBE4A, UBL4A, UBL5, UBL7, UBN1, UBN2, UBQLN4, UBR5,
UBR7, UBTD2, UBXN2A, UBXN7, UBXN8, UCHL3, UCHL5, UCN3, UCP1, UFD1, UFL1, UFSP1, UGDH, UGGT2, UGT3A2, UIMC1, ULBP1, ULBP2, ULBP3, UNC119, UNC80, UNC93A, UPF3A, UPF3B, UPP1,
UQCC2, UQCC5, UQCC6, UQCR10, UQCRB, UQCRC1, UQCRC2, UQCRFS1, URB1, URB1-DT, URGCP, UROD, USE1, USF1, USF3, USP13, USP18, USP20, USP21, USP27X, USP32, USP34, USP35, USP4, USP40,
USP42, USP43, USP46, USP48, USP49, USP5, USP51, USPL1, UTP14A, UTP15, UTP20, UTP6, UTS2B, UVRAG, UVSSA, UXT, VAMP1, VAMP4, VASH1, VAV3, VAX1, VBP1, VCF1, VCF2, VCPKMT,
VGLL2, VGLL3, VIRMA, VKORC1, VMA12, VMA21, VMA22, VMAC, VMP1, VNN2, VPS13B, VPS16, VPS18, VPS26A, VPS26C, VPS28, VPS33A, VPS33B, VPS35, VPS35L, VPS4B, VPS50, VPS53, VPS54, VPS9D1,
VRK2, VRK3, VSIG10, VSNL1, VSTM2A, VTA1, VTI1A, VTI1B, VTRNA1-1, VTRNA1-3, VTRNA2-1, VWA2, VWA3B, VWA8, VWCE, VWDE, WAPL, WASF2, WASF3, WASHC2A, WASHC2C, WASHC3, WBP11, WBP2, WBP2NL,
WDFY1, WDFY3, WDR17, WDR18, WDR19, WDR20, WDR24, WDR27, WDR3, WDR35, WDR38, WDR4, WDR41, WDR45, WDR45B, WDR47, WDR48, WDR53, WDR54, WDR55, WDR5B, WDR6, WDR62, WDR7, WDR73,
WDR75, WDR86, WDR93, WFDC3, WFIKKN2, WHAMMP2, WHAMMP3, WIF1, WIPF3, WIZ, WNK3, WNT5A, WNT9B, WSCD1, WSCD2, WTIP, WWC2, XK, XKR8, XKRX, XPC, XPNPEP1, XPNPEP2, XPOT, XRCC1,
XRCC2, XRCC4, XRCC6, XRN2, XTBD1, YAE1, YBX2, YBX3P1, YEATS4, YIF1A, YIPF1, YIPF2, YIPF3, YIPF4, YIPF5, YIPF6, YJU2, YJU2B, YPEL1, YPEL3, YPEL4, YTHDC2, YY1AP1, ZBBX, ZBED3,
ZBED6, ZBED8, ZBED8L, ZBTB17, ZBTB2, ZBTB20, ZBTB21, ZBTB35, ZBTB37, ZBTB39, ZBTB45, ZBTB47, ZBTB49, ZBTB6, ZBTB8B, ZC2HC1A, ZC3H10, ZC3H18, ZC3H6, ZC3HAV1L, ZC4H2, ZCCHC10, ZCCHC12, ZCCHC9, ZCRB1,
ZDBF2, ZDHHC1, ZDHHC12, ZDHHC15, ZDHHC16, ZDHHC4, ZDHHC6, ZDHHC8, ZDHHC8BP, ZFAND4, ZFC3H1, ZFP1, ZFP2, ZFP28, ZFP3, ZFP30, ZFP41, ZFP62, ZFP64, ZFP69, ZFP69B, ZFP90, ZFPL1, ZFPM2, ZFX,
ZFYVE1, ZFYVE21, ZFYVE28, ZGPAT, ZHX1-C8orf76, ZHX2, ZIC3, ZKSCAN2, ZKSCAN4, ZKSCAN7, ZMAT4, ZMPSTE24, ZMYM1, ZMYM4, ZMYM5, ZMYM6, ZMYND10, ZNF107, ZNF112, ZNF114, ZNF121, ZNF133, ZNF142, ZNF143, ZNF146,
ZNF148, ZNF155, ZNF160, ZNF169, ZNF17, ZNF18, ZNF195, ZNF197, ZNF2, ZNF202, ZNF213, ZNF214, ZNF22-AS1, ZNF23, ZNF230, ZNF232, ZNF235, ZNF239, ZNF24, ZNF250, ZNF256, ZNF260, ZNF271P, ZNF273, ZNF276,
ZNF28, ZNF283, ZNF284, ZNF285, ZNF286A, ZNF286B, ZNF292, ZNF296, ZNF30, ZNF324, ZNF331, ZNF333, ZNF334, ZNF337, ZNF343, ZNF354A, ZNF358, ZNF365, ZNF367, ZNF382, ZNF384, ZNF385A, ZNF385B, ZNF391, ZNF396,
ZNF398, ZNF408, ZNF41, ZNF414, ZNF420, ZNF425, ZNF428, ZNF43, ZNF431, ZNF436, ZNF438, ZNF442, ZNF445, ZNF446, ZNF451, ZNF461, ZNF468, ZNF483, ZNF485, ZNF486, ZNF487, ZNF488, ZNF490, ZNF491, ZNF492,
ZNF500, ZNF502, ZNF506, ZNF510, ZNF513, ZNF517, ZNF519, ZNF524, ZNF527, ZNF528, ZNF529, ZNF540, ZNF543, ZNF547, ZNF554, ZNF556, ZNF564, ZNF565, ZNF568, ZNF569, ZNF571, ZNF572, ZNF573, ZNF576, ZNF579,
ZNF582, ZNF584, ZNF585B, ZNF586, ZNF594, ZNF596, ZNF597, ZNF600, ZNF620, ZNF621, ZNF622, ZNF623, ZNF624, ZNF628, ZNF629, ZNF630, ZNF639, ZNF641, ZNF653, ZNF658, ZNF660, ZNF664, ZNF664-RFLNA, ZNF670, ZNF670-ZNF695,
ZNF671, ZNF672, ZNF674, ZNF678, ZNF691, ZNF696, ZNF7, ZNF70, ZNF701, ZNF702P, ZNF703, ZNF704, ZNF706, ZNF707, ZNF71, ZNF711, ZNF714, ZNF717, ZNF721, ZNF724, ZNF726, ZNF727, ZNF729, ZNF747, ZNF75D,
ZNF76, ZNF767P, ZNF768, ZNF77, ZNF774, ZNF775, ZNF778, ZNF780A, ZNF780B, ZNF781, ZNF783, ZNF784, ZNF785, ZNF786, ZNF787, ZNF788P, ZNF79, ZNF790, ZNF791, ZNF793, ZNF799, ZNF804B, ZNF805, ZNF808, ZNF81,
ZNF815P, ZNF823, ZNF829, ZNF83, ZNF830, ZNF833P, ZNF835, ZNF837, ZNF841, ZNF843, ZNF846, ZNF853, ZNF862, ZNF875, ZNF878, ZNF883, ZNF99, ZNG1C, ZNG1E, ZNHIT6, ZP3, ZPBP, ZRSR2, ZSCAN1, ZSCAN12,
ZSCAN12P1, ZSCAN16, ZSCAN2, ZSCAN20, ZSCAN21, ZSCAN22, ZSCAN23, ZSCAN25, ZSCAN29, ZSCAN30, ZSWIM1, ZSWIM2, ZSWIM3, ZSWIM6, ZW10, ZWINT, ZXDA
